Organism: Mus musculus
Source: Enrichr library MGI Mammalian Phenotype 2017
Set type: genes associated with a phenotype

Genes (18):
Bloc1s6, Vwf, Stim1, Vasp, Lcp2, Fcer1g, Vamp8, Prkcq, Adamts13, Itga2b, Clic1, Gucy1b1, Orai1, Pld1, Abcg5, Inpp5d, Fermt3, Clec1b

Gene list: MP:0006298 abnormal platelet activation
